Organism: Mus musculus
Source: NCI-Nature Pathway Interaction Database, Enrichment Map gene sets
Note: members projected from human orthologs

Genes (21):
- Arr3 (arrestin 3, retinal)
- Cnga3 (cyclic nucleotide gated channel alpha 3)
- Cngb3 (cyclic nucleotide gated channel beta 3)
- Gnat2 (G protein subunit alpha transducin 2)
- Gnb3 (guanine nucleotide binding protein (G protein), beta 3)
- Gnb5 (guanine nucleotide binding protein (G protein), beta 5)
- Gngt2 (guanine nucleotide binding protein (G protein), gamma transducing activity polypeptide 2)
- Grk1 (G protein-coupled receptor kinase 1)
- Guca1a (guanylate cyclase activator 1a (retina))
- Guca1b (guanylate cyclase activator 1B)
- Gucy2e (guanylate cyclase 2e)
- Gucy2f (guanylate cyclase 2f)
- Lrat (lecithin-retinol acyltransferase (phosphatidylcholine-retinol-O-acyltransferase))
- Pde6c (phosphodiesterase 6C, cGMP specific, cone, alpha prime)
- Pde6h (phosphodiesterase 6H, cGMP-specific, cone, gamma)
- Rdh12 (retinol dehydrogenase 12)
- Rdh5 (retinol dehydrogenase 5)
- Rgs9 (regulator of G-protein signaling 9)
- Rgs9bp (regulator of G-protein signalling 9 binding protein)
- Rpe65 (retinal pigment epithelium 65)
- Slc24a2 (solute carrier family 24 (sodium/potassium/calcium exchanger), member 2)

Pathway: Visual signal transduction: Cones
